# Cardio-Facio-Cutaneous Syndrome

Organism: Homo sapiens
Source: Harmonizome dataset DisGeNET Gene-Disease Associations
Set type: disease
Association: gene-disease associations curated from genetic association studies
Measurement: genetic association by data aggregation from genome-wide association and other genetic association studies

Genes (28):
- RIT1 (Ras like without CAAX 1)
- BRAF (B-Raf proto-oncogene, serine/threonine kinase)
- MAPK1 (mitogen-activated protein kinase 1)
- SOS2 (SOS Ras/Rho guanine nucleotide exchange factor 2)
- PPP1CB (protein phosphatase 1 catalytic subunit beta)
- A2ML1 (alpha-2-macroglobulin like 1)
- MRAS (muscle RAS oncogene homolog)
- ZHX2 (zinc fingers and homeoboxes 2)
- CFC1 (cryptic, EGF-CFC family member 1)
- RAF1 (Raf-1 proto-oncogene, serine/threonine kinase)
- YWHAZ (tyrosine 3-monooxygenase/tryptophan 5-monooxygenase activation protein zeta)
- PTPN11 (protein tyrosine phosphatase non-receptor type 11)
- NRAS (NRAS proto-oncogene, GTPase)
- KRAS (KRas proto-oncogene, GTPase)
- MAP2K1 (mitogen-activated protein kinase kinase 1)
- KANSL1 (KAT8 regulatory NSL complex subunit 1)
- NPPC (natriuretic peptide C)
- MAP2K7 (mitogen-activated protein kinase kinase 7)
- SOS1 (SOS Ras/Rac guanine nucleotide exchange factor 1)
- HRAS (HRas proto-oncogene, GTPase)
- SGSM3 (small G protein signaling modulator 3)
- MAP2K2 (mitogen-activated protein kinase kinase 2)
- SHOC2 (SHOC2 leucine rich repeat scaffold protein)
- EPHB2 (EPH receptor B2)
- RASA1 (RAS p21 protein activator 1)
- RRAS (RAS related)
- LZTR1 (leucine zipper like post translational regulator 1)
- RASA2 (RAS p21 protein activator 2)

Link: https://www.disgenet.org/browser/0/1/0/C1275081
